# tRNA (cytidine(4)/adenine(4)-2'-O-ribose)-methyltransferase activity

Organism: Gallus gallus
Source: Gene Ontology annotations
Aspect: molecular function
Evidence codes: IEA electronic annotation

Catalysis of the reaction: cytidine(4) in tRNA + S-adenosyl-L-methionine = 2'-O-methylcytidine(4) in tRNA + S-adenosyl-L-homocysteine + H+. Acts on  cytidine(4) on tRNAPro and tRNAGly(GCC), and on adenosine(4) in tRNAHis.

Genes annotated directly (1):
- TRMT13 (tRNA methyltransferase 13 homolog): enables, IEA

Identifier: GO:0140386
Parent terms: is a tRNA (adenine) methyltransferase activity; is a tRNA (cytidine) methyltransferase activity
